Organism: Mus musculus
Source: TFLink, small-scale evidence

Targets (6):
- Dll3 (delta like canonical Notch ligand 3): chromatin immunoprecipitation assay, inferred by curator [GTRD, TRRUST]; PMID 29087512, 27924024, 19389376
- Eomes (eomesodermin): chromatin immunoprecipitation assay, inferred by curator [GTRD, TRRUST]; PMID 29087512, 22735158, 27924024
- Epha5 (Eph receptor A5): chromatin immunoprecipitation assay, inferred by curator [GTRD, TRRUST]; PMID 29087512, 15328020, 27924024
- Neurod1 (neurogenic differentiation 1): chromatin immunoprecipitation assay, inferred by curator [GTRD, TRRUST]; PMID 29087512, 27924024, 21931278
- Rnd2 (Rho family GTPase 2): chromatin immunoprecipitation assay, inferred by curator [GTRD, TRRUST]; PMID 27924024, 29087512, 21435554
- Sema3c (sema domain, immunoglobulin domain (Ig), short basic domain, secreted, (semaphorin) 3C): chromatin immunoprecipitation assay, inferred by curator [GTRD, TRRUST]; PMID 29087512, 15328020, 27924024

Transcription factor: Neurog2 (neurogenin 2)
